Curated gene-disease associations, DisGeNET
Organism: Homo sapiens

Vesicular Stomatitis: EHMT2
Vibratory angioedema: ADGRE2
Vibratory urticaria: ADGRE2
Vipoma: SST, IFNA1, MEN1
Viral Encephalitis: ADRB2, OPRM1
Viremia: IFNA2
Virus Diseases: IFNAR1, OAS1
Visceral Myopathy: ACTG2, CLMP
Visceral Myopathy, Familial: ACTG2
Visceral myopathy familial external ophthalmoplegia: TYMP, RRM2B
Vitamin B 12 Deficiency: ABCD4
Vitamin D Deficiency: VDR, LRP2
Vitamin D Hydroxylation-Deficient Rickets, Type 1B: CYP2R1
Vitamin D-Dependent Rickets, Type 2A: VDR
Vitamin D-Resistant Rickets, X-Linked: PHEX, CLCN5
Vitamin D-dependent rickets, type 1: CYP27B1, CYP2R1
Vitamin E Deficiency: TTPA
Vitreoretinal degeneration: COL18A1
Vitreoretinopathy with Phalangeal Epiphyseal Dysplasia: COL2A1
Vohwinkel Syndrome, Variant Form: LORICRIN
Von Hippel-Lindau Syndrome: VHL, CCND1
Von Willebrand disease, platelet type: GP1BA
Vulvar Lichen Sclerosus: CDKN2A, TP53
WAARDENBURG SYNDROME, TYPE IIA: MITF
WAARDENBURG SYNDROME, TYPE IID: SNAI2
WAARDENBURG SYNDROME, TYPE IIE: SOX10, MITF
WAGR Syndrome: PAX6, WT1, BDNF
WARBURG MICRO SYNDROME 2: RAB3GAP2
WARBURG MICRO SYNDROME 3: RAB18
WARBURG MICRO SYNDROME 4: TBC1D20
WARFARIN SENSITIVITY (disorder): CYP2C9, NQO1
WARSAW BREAKAGE SYNDROME: DDX11
WEBB-DATTANI SYNDROME: ARNT2
WEILL-MARCHESANI SYNDROME 1: ADAMTS10
WEILL-MARCHESANI SYNDROME 3: LTBP2
WHIM syndrome: CXCR4
WHITE SPONGE NEVUS 1: KRT4
WHITE SPONGE NEVUS 2: KRT13
WILMS TUMOR 2: H19
WILMS TUMOR, SUSCEPTIBILITY TO: REST
